# establishment of epithelial cell apical/basal polarity involved in camera-type eye morphogenesis

Organism: Mus musculus
Source: Gene Ontology annotations
Aspect: biological process
Evidence codes: IMP mutant phenotype

The specification and formation of the apicobasal polarity of an epithelial cell that contributes to the shaping of a camera-type eye.

Genes annotated directly (1):
- Fat1 (FAT atypical cadherin 1): involved in, IMP (part of lens development in camera-type eye; part of epithelial cell morphogenesis; part of camera-type eye development; occurs in epithelial cell; occurs in camera-type eye) PMID:26114487

Identifier: GO:0003412
Parent terms: is a establishment of epithelial cell apical/basal polarity; part of camera-type eye morphogenesis
